Set: spinal cord oligodendrocyte cell fate specification (GO:0021530)
Species: Danio rerio
Database: FishEnrichr library GO Biological Process GeneRIF Predicted zscore
Set type: genes predicted for the term from their co-expression with genes already linked to it

Genes (97):
- naca (nascent polypeptide associated complex subunit alpha)
- metap2b (methionyl aminopeptidase 2b)
- pitx3 (paired-like homeodomain 3)
- dvl2 (dishevelled segment polarity protein 2)
- arf1 (ARF GTPase 1)
- cdk1 (cyclin dependent kinase 1)
- dld (deltaD)
- col18a1a (collagen type XVIII alpha 1 chain a)
- gpc4 (glypican 4)
- ascl1a (achaete-scute family bHLH transcription factor 1a)
- elavl1a (ELAV like RNA binding protein 1a)
- wnt5b (wingless-type MMTV integration site family, member 5b)
- ccnd1 (cyclin D1)
- fzd7a (frizzled class receptor 7a)
- crabp2a (cellular retinoic acid binding protein 2, a)
- selenoh (selenoprotein H)
- ascl1b (achaete-scute family bHLH transcription factor 1b)
- notch3 (notch receptor 3)
- her12 (hairy-related 12)
- hoxd4a (homeobox D4a)
- egf (epidermal growth factor)
- smarca4a (SWI/SNF related BAF chromatin remodeling complex subunit ATPase 4a)
- tbxta (T-box transcription factor Ta)
- her1 (hairy-related 1)
- plod1a (procollagen-lysine, 2-oxoglutarate 5-dioxygenase 1a)
- jam3b (junctional adhesion molecule 3b)
- gar1 (GAR1 ribonucleoprotein)
- lig3 (DNA ligase 3)
- hdac1 (histone deacetylase 1)
- dla (deltaA)
- ybx1 (Y box binding protein 1)
- smo (smoothened, frizzled class receptor)
- cad (carbamoyl-phosphate synthetase 2, aspartate transcarbamylase, and dihydroorotase)
- sulf1 (sulfatase 1)
- dag1 (dystroglycan 1)
- cdkn1ca (cyclin dependent kinase inhibitor 1Ca)
- ryk (receptor like tyrosine kinase)
- cers2b (ceramide synthase 2b)
- hoxb1a (homeobox B1a)
- rasl11b (RAS-like, family 11, member B)
- gli1 (GLI family zinc finger 1)
- shhb (sonic hedgehog signaling molecule b)
- cdx4 (caudal type homeobox 4)
- hes3 (hes family bHLH transcription factor 3)
- her8a (hairy-related 8a)
- myf5 (myogenic factor 5)
- id1 (inhibitor of DNA binding 1, HLH protein)
- ruvbl2 (RuvB-like AAA ATPase 2)
- greb1 (growth regulating estrogen receptor binding 1)
- pcna (proliferating cell nuclear antigen)
- apela (apelin receptor early endogenous ligand)
- nkx6-2 (NK6 homeobox 2)
- e2f7 (E2F transcription factor 7)
- fgfr1a (fibroblast growth factor receptor 1a)
- prpf8 (pre-mRNA processing factor 8)
- ccndx (cyclin Dx)
- dpy30 (dpy-30 histone methyltransferase complex regulatory subunit)
- epha4a (eph receptor A4a)
- carm1 (coactivator associated arginine methyltransferase 1)
- cdh2 (cadherin 2, type 1, N-cadherin (neuronal))
- sox11a (SRY-box transcription factor 11a)
- lamb1a (laminin subunit beta 1a)
- rpl36 (ribosomal protein L36)
- neurog1 (neurogenin 1)
- serpinh1b (serpin peptidase inhibitor, clade H (heat shock protein 47), member 1b)
- hoxc9a (homeobox C9a)
- col9a1b (collagen, type IX, alpha 1b)
- nkx6-1 (NK6 homeobox 1)
- hcfc1a (host cell factor C1a)
- tnnt3a (troponin T type 3a (skeletal, fast))
- ajuba (ajuba LIM protein)
- dbx1b (developing brain homeobox 1b)
- fbl (fibrillarin rRNA 2'-O-methyltransferase)
- meox1 (mesenchyme homeobox 1)
- meis3 (myeloid ecotropic viral integration site 3)
- lama1 (laminin subunit alpha 1)
- cemip2 (cell migration inducing hyaluronidase 2)
- nusap1 (nucleolar and spindle associated protein 1)
- cav3 (caveolin 3)
- sec31a (SEC31 homolog A, COPII coat complex component)
- vangl2 (VANGL planar cell polarity protein 2)
- gli2a (GLI family zinc finger 2a)
- olig4 (oligodendrocyte transcription factor 4)
- sae1 (SUMO1 activating enzyme subunit 1)
- ssrp1a (structure specific recognition protein 1a)
- igf2bp1 (insulin like growth factor 2 mRNA binding protein 1)
- gli2b (GLI family zinc finger 2b)
- yap1 (Yes1 associated transcriptional regulator)
- utp25 (UTP25 small subunit processor component)
- ewsr1a (EWS RNA binding protein 1a)
- zbtb16a (zinc finger and BTB domain containing 16a)
- alcamb (activated leukocyte cell adhesion molecule b)
- prim1 (DNA primase subunit 1)
- dhfr (dihydrofolate reductase)
- frem1b (Fras1 related extracellular matrix 1b)
- nog1 (noggin 1)
- tnnt2c (troponin T2c, cardiac)
